Set: Muller cell:Retina
Species: Homo sapiens
Database: Enrichr library CellMarker Augmented 2021
Set type: marker genes of a cell type
Resource: http://biocc.hrbmu.edu.cn/CellMarker/

Genes (97):
AIF1, F13A1, MS4A4A, S100A9, VSIG4, AGO4, ITM2B, ALDH2, KCNE3, CD14, C1QA, CD300LF, TREM2, FCGR1BP, GNAQ, CDH23, TLR5, MTSS1, RNASE6, NPL, VWF, FPR3, TMT1A, FCGR2C, SLC40A1,
FXYD6, CD93, LMO2, CSF3R, ADORA3, EIF4E3, KIAA0513, CHI3L1, CYBB, TLR8, AQP9, UBXN10, GAS7, CD4, CYP27A1, HK3, RTN1, HCK, HBA2, CST3, SIGLEC1, ASAH1, FOXO3, RNF130, TPPP3,
FAXDC2, MAFB, FRY, CLEC5A, GLT1D1, RNASE1, CHN2, STAB1, C1QC, P2RY13, S100A8, HBB, ARRDC4, FCGR1CP, SEMA4A, MTURN, LRRC4, CSF1R, FCGR2A, SLC24A3, FCGR1A, TYROBP, MS4A6A, NDRG2, PADI2,
FCGRT, FGL2, CD163, TLR2, FCGR3A, TMEM176B, LYZ, SPI1, PLXDC2, RHOU, SERPING1, TM6SF1, NCOA1, BEX4, MTMR3, TMIGD3, IRAK3, C1QB, MNDA, FBXL5, TMEM176A, GLUL
